Organism: Caenorhabditis elegans
Source: WormEnrichr library InterPro Domains 2019
Set type: genes whose proteins contain a domain or belong to a family

Genes (30):
sqt-3, lon-3, col-14, dpy-7, col-79, col-75, col-7, col-90, dpy-10, rol-8, col-12, rol-6, dpy-13, col-91, sqt-1, col-2, dpy-5, col-36, bli-1, col-13, col-39, dpy-2, col-40, col-19, col-34,
col-155, col-10, col-145, col-80, col-8

Gene list: Nematode cuticle collagen, N-terminal
